Organism: Homo sapiens
Source: Probes & Drugs

Targets (7):
- PDE6D (phosphodiesterase 6D): biochemical pActivity 5.79
- PDE6C (phosphodiesterase 6C): biochemical pActivity 5.79
- PDE6G (phosphodiesterase 6G): biochemical pActivity 5.79
- PDE6B (phosphodiesterase 6B): biochemical pActivity 5.79
- PDE5A (phosphodiesterase 5A): biochemical pActivity 7.58
- PDE6A (phosphodiesterase 6A): biochemical pActivity 5.79
- PDE6H (phosphodiesterase 6H): biochemical pActivity 5.79

Compound: PD081634
